GO term: sensory organ development
Species: Caenorhabditis elegans
Database: Gene Ontology annotations
Description: The process whose specific outcome is the progression of sensory organs over time, from its formation to the mature structure.
Identifier: GO:0007423
Synonyms: sense organ development
Parent terms: is a animal organ development
Child terms with annotated genes: eye development (4); amphid sensory organ development (9); sensory organ morphogenesis (29)
Aspect: biological process
Evidence codes: IBA biological aspect of ancestor; IMP mutant phenotype

Genes annotated directly (1):
- ram-2 (Nematode cuticle collagen N-terminal domain-containing protein): involved in, IMP PMID:2245913

Genes annotated directly: involved in, IBA (11):
cnd-1, eyg-1, hlh-14, hlh-16, hlh-17, hlh-31, hlh-32, hum-6, lin-32, ngn-1, vab-3

Further genes annotated to more specific terms (37):
- plx-1 (Sema domain-containing protein)
- grd-2 (Ground-like domain-containing protein)
- mab-5 (Homeobox protein mab-5)
- ptr-23 (SSD domain-containing protein)
- ptr-1 (SSD domain-containing protein)
- grd-1 (Ground-like domain-containing protein)
- smp-1 (Sema domain-containing protein;Semaphorin-1A)
- wrt-4 (Warthog protein 4 N-product)
- smp-2 (Sema domain-containing protein)
- eff-1 (Protein kinase domain-containing protein)
- ptr-18 (Patched-related protein 18)
- ptr-4 (SSD domain-containing protein)
- cog-1 (Homeobox domain-containing protein)
- pdi-3 (Protein disulfide-isomerase)
- dex-1 (Dendrite extension defective protein 1)
- wrt-1 (Warthog protein 1 N-product)
- unc-62 (Homeobox protein unc-62)
- sma-3 (Dwarfin sma-3)
- grd-8 (Ground-like domain-containing protein)
- sma-2 (Dwarfin sma-2;MH2 domain-containing protein)
- alr-1 (Homeobox ARX homolog alr-1)
- ptr-20 (SSD domain-containing protein)
- mab-20 (Semaphorin-2A)
- die-1 (C2H2-type domain-containing protein)
- dyf-7 (Protein dyf-7)
- mab-21 (Protein male abnormal 21)
- Y46G5A.29 (uncharacterized protein)
- hpl-2 (Chromobox protein homolog hpl-2)
- spd-1 (Protein regulator of cytokinesis 1)
- qua-1 (Protein qua-1)
- sin-3 (Paired amphipathic helix protein sin-3)
- ptr-2 (SSD domain-containing protein)
- rab-28 (Ras-related protein Rab-28)
- clec-78 (C-type LECtin)
- mls-2 (Homeobox protein mls-2)
- grd-9 (Ground-like domain-containing protein)
- grdn-1 (Girdin homolog)
